Organism: Homo sapiens
Source: DSigDB
Evidence: PubChem bioassay activity

Targets (1):
- EZH2 (enhancer of zeste 2 polycomb repressive complex 2 subunit)

Compound: rosavin
